# Bartter disease type 4A

Organism: Homo sapiens
Source: Rat Genome Database disease ontology annotations
Evidence codes: EXP inferred from experiment; IAGP association of genotype and phenotype; ISS sequence or structural similarity

A Bartter disease that has material basis in homozygous or compound heterozygous mutation in the BSND gene on chromosome 1p32.

Genes annotated directly (1):
- BSND (barttin CLCNK type accessory subunit beta): EXP from CTD; IAGP from ClinVar; IAGP from OMIM; 6 more

Identifier: DOID:0110145
Synonyms: BARTS4A; Bartter syndrome type 4A; BARTTER SYNDROME, TYPE 4A, NEONATAL, WITH SENSORINEURAL DEAFNESS; BSND; BSND-RELATED CONDITION
Parent terms: is a sensorineural hearing loss; is a Bartter disease
